# GW514784X

Organism: Homo sapiens
Source: Probes & Drugs

Targets (8):
- MAPK10 (mitogen-activated protein kinase 10): inhibitor; biochemical pActivity 6.14
- CIT (citron rho-interacting serine/threonine kinase): inhibitor; biochemical pActivity 6.19
- CSNK1D (casein kinase 1 delta): inhibitor; biochemical pActivity 5.94
- MAPK14 (mitogen-activated protein kinase 14): inhibitor; biochemical pActivity 6.0
- MAPK9 (mitogen-activated protein kinase 9): inhibitor; biochemical pActivity 6.05
- GAK (cyclin G associated kinase): inhibitor; biochemical pActivity 6.05
- MAPKAPK2 (MAPK activated protein kinase 2): inhibitor; biochemical pActivity 5.85
- BUB1 (BUB1 mitotic checkpoint serine/threonine kinase): inhibitor; biochemical pActivity 6.35
